Organism: Homo sapiens
Source: ChEA3 tissue library, pancreas
Content: genes co-expressed with the factor in samples of this tissue

Co-expressed genes (300):
F13A1, RGS18, PF4, NRGN, GRAP2, CCL5, CXCR2P1, P2RY12, CAVIN2, DAPP1, CD226, TUBB1, PPBP, APLF, FRMD3, SLFN14, MAX, GGTA1P, RGS10, MORC1, KIF2A, AKAP19, SPX, RGS6, CLEC1B,
GP1BA, ACRBP, MED12L, RP11-1180F24.1, H3C10, MAP3K7CL, MFAP3L, KLHDC1, PRKAR2B, TUBA8, BEND2, RRM2P3, PTCRA, STON1-GTF2A1L, CD40LG, GASK1A, SEMA4D, DDX11L9, GP1BB, H2AC6, TREML1, SH3BGRL, PKHD1L1, SH3BGRL2, ARHGAP6,
RP3-370M22.8, PTP4A2P2, RAP1B, DNM3, GP9, FCER1G, MTURN, RAB37, SBSPON, NT5C3A, ANGPT1, CCDC175, MMD, MPIG6B, MBNL1, EGF, ENKUR, CNST, PADI4, NAT8B, KIF28P, ITGA2B, ANKRD55, CABP5, TAL1,
SCLT1, LY6G6F, PCYT1B, PPBPP2, CTSW, CMTM5, STON2, NEXN, PVALB, ANO2, MPL, PSTPIP2, SLC9A9, NFE2, LIMS1, LANCL3, BIN2, TLK1, ACER2, TRBV28, CLK3P2, ALOX12, CMTM2, GPR55, PIP4K2A,
RP11-142C4.5, OST4, PTGS1, ELOVL7, QTMAN, RUFY1, WDR44, GLCE, MORC3, ITGB3, ZNF438, GNG8, COL24A1, AP000705.8, GNG11, BTK, GMPR, FLI1, CLEC2L, EFHC2, PDE5A, WIPF1, CFAP161, SNAP23, DYTN,
TEC, ADGRE1, XK, PRKCB, TRIM58, RAB8A, MPP1, LGALS12, AVPR1A, H2BC9, CTD-3092A11.3, BANK1, PTPN12, RSU1, TNNC2, LY6G6E, ARHGAP10, EHD3, CLEC12A, RP11-632K20.7, PGBD4P1, MARCHF2, ACCSL, NDST3, TMEM140,
GLYATL1P1, JAK2, GCSAML, OR2W3, GP6, FYB1, VEPH1, CPNE5, EFCAB13, TMSB4XP1, PRKCQ, HACD4, ANKRD28, PLEK, ACVR2A, XXBAC-BCX360G3.2, XXBAC-BPG554J19.2, H1-6, MEF2C, GP5, RP11-142C4.4, TRPC6, TRPC2, AC093642.5, XXBAC-BPG32J3.20,
PLEKHA8P1, CD244, CST7, MCEMP1, KCNA3, MLH3, AP1S2, PGRMC1, UIMC1, MYL4, TLR5, METTL21EP, CD96, IRAG2, RP11-17M15.2, NT5M, CCDC92, RP11-748H22.1, BTNL10P, DOK2, PTPRJ, DAB2, SELP, UBE2Q2, ARHGAP18,
FAM13B, SUSD1, CD36, ARHGDIB, PCMTD1, SLA2, PZP2P, TM6SF1, E2F6P4, SPIC, SCGB1C2, TBC1D31, LSMEM1, IPCEF1, CASP5, GAB3, P2RY10, FASLG, CNTLN, TRAPPC3L, SAXO6, PF4V1, MCUR1, ABCC4, PYHIN1,
SAMD14, SEPTIN6, FAXDC2, MYCT1, RP4-777O23.3, CTD-2547E10.3, HBQ1, GNAZ, FAM30B, DDX11L10, TGFB1, TRBV7-5, DMC1, STX11, AL356053.1, BMS1P7, TRGV7, PIK3CG, TLN1, SIAH2, FLACC1, THEM5, TIPE2, UXS1, CRPPA,
PAIP2, NAP1L1, MTRNR2L2, H2BC7, FAM30C, CTD-2547E10.6, RASA3, MT-ND2, CELF2, CD28, XXBAC-BPG541D20.6, AC004076.9, TREML4, MEOX2, CCDC7, ATP8B4, TRIM40, LYN, RAB31, ABLIM3, BUD13P1, TASL, AOAH, TXK, SKAP2,
RHBDD1, IRAK3, STK4, ZCCHC17, KLRB1, LUC7L2, LGALSL, YPEL5, NLRC4, BTLA, SEC14L5, PCP2, SAMSN1, MCTP1, RNASE2, SNN, GSTA6P, RIT1, GIMAP8, LYL1, P2RX1, AC005086.3, NLK, RP11-206L10.8, AC013264.1

Transcription factor: GFI1B (growth factor independent 1B transcriptional repressor)
